GO0043982 histone h4 k8 acetylation
Mus musculus, miEAA, miRWalk GO mature

microRNAs (6):
- mmu-miR-24-3p
- mmu-miR-34b-5p
- mmu-miR-181a-5p
- mmu-miR-340-5p
- mmu-miR-124-3p
- mmu-miR-149-5p
